# Galactose Metabolism

Organism: Rattus norvegicus
Source: SMPDB, Enrichment Map gene sets
Note: members projected from human orthologs

Genes (11):
- Galt (galactose-1-phosphate uridylyltransferase)
- Gale (UDP-galactose-4-epimerase)
- Pgm1 (phosphoglucomutase 1)
- B4galt1 (beta-1,4-galactosyltransferase 1)
- Gaa (alpha glucosidase)
- Lct (lactase)
- Gla (galactosidase, alpha)
- G6pc1 (glucose-6-phosphatase catalytic subunit 1)
- Glb1 (galactosidase, beta 1)
- Ugp2 (UDP-glucose pyrophosphorylase 2)
- Akr1b1 (aldo-keto reductase family 1 member B1)

Identifier: SMP0000043
